Organism: Homo sapiens
Source: MSigDB 2026.2.Hs, GO biological process

Members (8):
AQP1 AQP11 AQP12A AQP12B AQP4 CLN3 SCT SCTR

Gene set: GOBP_INTRACELLULAR_WATER_HOMEOSTASIS
intracellular water homeostasis
Exact source: GO:0009992
